Compound: Isoleucine-thiazolidide
Species: Homo sapiens
Database: Probes & Drugs

Targets (5):
- DPP IV: biochemical pActivity 4.72
- DPP4 (dipeptidyl peptidase 4): biochemical pActivity 6.38
- DPP7 (dipeptidyl peptidase 7): biochemical pActivity 4.55
- DPP8 (dipeptidyl peptidase 8): biochemical pActivity 5.65
- DPP9 (dipeptidyl peptidase 9): biochemical pActivity 5.49
